Organism: Homo sapiens
Source: Harmonizome dataset GO Cellular Component Annotations
Set type: cellular component
Association: gene-cellular component associations from curated gene annotations
Measurement: association by literature curation

Genes (8):
IQGAP1, KIRREL2, PODXL, NPHS1, F11R, NPHS2, TRPC6, MAGI2

Gene list: slit diaphragm
A specialized cell-cell junction found between the interdigitating foot processes of the glomerular epithelium (the podocytes) in the vertebrate kidney, which is adapted for facilitating glomerular filtration. (Gene Ontology, GO_0036057)
Link: http://amigo.geneontology.org/amigo/term/GO:0036057
